# autosomal dominant tubulointerstitial kidney disease 4

Organism: Caenorhabditis elegans
Source: Alliance of Genome Resources disease annotations
Evidence codes: IEA electronic annotation

An autosomal dominant tubulointerstitial kidney disease characterized by early-onset anemia and increased serum uric acid with a bland urinalysis and without proteinuria that has material basis in heterozygous mutation in the renin gene on chromosome 1q32.

Associated genes (10):
- asp-1 (Aspartic protease 1): implicated via orthology, IEA based on REN (Hsa)
- asp-12 (Peptidase A1 domain-containing protein): implicated via orthology, IEA based on REN (Hsa)
- asp-15 (Peptidase A1 domain-containing protein): implicated via orthology, IEA based on REN (Hsa)
- asp-16 (Peptidase A1 domain-containing protein): implicated via orthology, IEA based on REN (Hsa)
- asp-17 (Aspartic protease 17): implicated via orthology, IEA based on REN (Hsa)
- asp-18 (Peptidase A1 domain-containing protein): implicated via orthology, IEA based on REN (Hsa)
- asp-3 (Aspartic protease 3): implicated via orthology, IEA based on REN (Hsa)
- asp-4 (Aspartic protease 4): implicated via orthology, IEA based on REN (Hsa)
- asp-5 (Peptidase A1 domain-containing protein): implicated via orthology, IEA based on REN (Hsa)
- asp-7 (Peptidase A1 domain-containing protein): implicated via orthology, IEA based on REN (Hsa)

Identifier: DOID:0061119
Synonyms: ADTKD4; early-onset hyperuricemia, anemia, and progressive kidney failure; familial juvenile hyperuricemic nephropathy 2; FAMILIAL JUVENILE HYPERURICEMIC NEPHROPATHY TYPE 2; HNFJ2
Parent terms: is a autosomal dominant tubulointerstitial kidney disease; is a kidney failure; is a anemia
